ZNF35 (zinc finger protein 35)
Homo sapiens, ChEA3 tissue library, skin

Content: genes co-expressed with the factor in samples of this tissue

Co-expressed genes (300):
RP1-37M3.8, RP11-278L15.4, MICOS10P2, RP1-196A12.1, FAM204BP, RP11-629O1.4, AC074338.4, NIFKP9, IL17C, NDUFB4P8, GFM1, ABC8-43014700C16.1, CTC-412M14.5, RP11-420K14.6, ZNF322P1, RPL5P4, BRI3BPP1, RP1-169K13.3, HMGB1P24, HELQ, CNNM1, RP11-252I14.2, GTF2IP23, RP11-616K22.1, CATSPER1,
CISD1, SP140L, RP11-681H10.1, RP11-248C1.4, TBC1D24, TMEM208, AC011998.2, CDK15, RP11-525G12.1, AP004290.1, SYS1, MED13P1, DUTP7, RP11-401L13.4, MTCO3P15, RP1-315G1.1, CISD1P1, RBM4, BZW2, ADIPOR1P2, RP4-630J13.1, RP11-25H11.1, RP11-756A22.7, MT1DP, FAM216A,
ZNF34, RP11-6B19.3, ZNF410, RP11-72B4.2, TAF1A, TEX21P, ZKSCAN5, MTND4P25, RPP14, LINC01556, ZNF232, PMS2P4, MOCS2, APOBEC3H, RP11-161H23.10, NSUN4, DNAAF2, ERGIC2, RP11-689J19.1, MFAP1, OR7E35P, RP11-71H17.1, SPATA1, SCUBE3, TMX2,
RP11-404P21.9, RP11-369K16.1, STX8, ZNF407, CASP1, TSTD2, C5, ZC3HC1, UMAD1, RNF4, KBTBD4, IDNK, CCDC157, NDUFV2, ATP5MC1, DIPK1A, SDF2, RANGRF, POP5, RP11-357G3.1, MRPS18A, PLPBP, GEMIN7, MLH1, RPL36AP13,
RP11-465B22.3, RP11-19N8.2, COX6A1, RPL26P35, RP11-504P24.5, IMPA1P1, PAPOLG, RP11-214N16.2, SMIM26, SEC24D, AC007394.3, TFB1M, YIPF5, MAD2L1BP, OR7E24, LYRM4, RPL30P12, EMC4, RP11-126F18.2, PSMB5, TMEM138, ZNF530, KARS1, TPI1P1, DDX47,
SUCLG1, UFSP2, SYCP2, RP11-383J24.2, GOT1, PSMD13, NME6, TTC21A, SLC39A10, SIRAL1, TUBB3P1, CLUL1, KGD4, ORMDL2, ADH1A, ABCB7, SLC25A19, ZNF283, TPI1, EIPR1, RAE1, TCL1B, RPL17P2, SNURF, RP11-29O6.2,
GIN1, ECE2, TUBB8P8, TIMM23, TSFM, GRPEL1, OR7E38P, NPM1P11, NDUFV2P1, KARS1P3, CIAO2B, NUP35, AGAP7P, GLIS1, NOP10, BTF3L4P1, SLC30A7, C8orf44, TMEM258, SAP18P2, PARP2, MIEN1, TMEM26, APEX2, PSME2,
YIPF1, APOC1P1, GFM2, PRKAB1, FRG1, MRPS21, COQ5, NDUFC2-KCTD14, RBM7, PAPSS1, GS1-124K5.10, STOML2, RP11-654E17.2, ODAD4, POLR3D, OVCH1, PCBP2P3, AC027612.6, RP11-65N13.6, NUFIP1, POLR2F, RBM18, GTF3C6, COA4, POLR1C,
PCID2, TOMM5, DDX41, ROMO1, MYO18A, ARPIN-AP3S2, CUL2, NSMCE1, NDUFA9, LAMTOR2, CTC-471F3.5, PSENEN, PTCD3, OFD1P4Y, RNF34, MRPL22, CCDC51, COMMD9, OTUB1, ATIC, RP11-925D8.1, EXOSC1, CIAPIN1, SDHAF2, PGM3,
NDUFB9, RPL23AP15, ZCCHC17, RP11-411B6.6, TMEM14C, NOP16, CEACAMP1, TFF2, RP11-730G20.2, CTNNBL1, TRAFD1, APOBEC3B, METTL2A, CH17-13I23.3, PGAM4P1, RP11-977G19.10, MRPL47, RAET1G, TTC1, ANKRD13C-DT, BAG2, MRPL36, INTS14, RP11-439A17.5, RP11-745O10.4,
ZNF830, RPS19, EIF4E2, MKRN2OS, PSMC4, LSM6, ORC5, RP11-52B19.1, SSBP1, PLK5, UQCC2, TXNP1, TMEM35B, PSME1, SPDYE12, RPL7L1P4, NDUFA7, METTL1, AUNIP, DEMA1, PAK1IP1, CTD-2370N5.3, ELOA, PSMA1, TMEM186,
TBX18, BZW1, RNF216P1, PSMB2, VPS35L, PSMB3, ELOCP31, MED18, COPS7B, TIMM23B, RP11-586E1.1, ANAPC15, PEX19, RP11-195F19.5, ELOB, GJA9, IFNA13, SPATA24, RP11-234B24.6, LAMTOR5P1, SPCS2, ZNF335, SRPRB, RP11-488L18.3, UBXN8
